Organism: Nakaseomyces glabratus CBS 138
Source: Gene Ontology annotations
Aspect: biological process
Evidence codes: IGI genetic interaction; IMP mutant phenotype

Genes annotated directly (12):
- TIR1 (SRP1/TIP1 family protein): acts upstream of or within, IMP PMID:39601558
- FUS3 (mitogen-activated serine/threonine-protein kinase FUS3): acts upstream of or within, IGI PMID:39475321
- TIR5: acts upstream of or within, IMP PMID:39601558
- TIR6: acts upstream of or within, IMP PMID:39601558
- YPS7 (putative aspartic endopeptidase): acts upstream of or within, IMP PMID:39349750
- KSS1 (mitogen-activated serine/threonine-protein kinase KSS1): acts upstream of or within, IGI PMID:39475321
- TIR2 (SRP1/TIP1 family protein): acts upstream of or within, IMP PMID:39601558
- TIR3 (Tir3p): acts upstream of or within, IMP PMID:39601558
- EPA1 (EPA1): acts upstream of or within, IMP PMID:39349750
- YPS1 (pepsin-like aspartic protease): acts upstream of or within, IMP PMID:39349750
- AWP2 (AWP2): acts upstream of or within, IMP PMID:34962966
- TIR4: acts upstream of or within, IMP PMID:39601558

Further genes annotated to more specific terms (3):
CAGL0E06600g, CAGL0I07293g, EPA23

GO term: cell-cell adhesion
The attachment of one cell to another cell via adhesion molecules.
Identifier: GO:0098609
Parent terms: is a cell adhesion
Child terms with annotated genes: adhesion between unicellular organisms (3)
